# immunodeficiency 39

Organism: Rattus norvegicus
Source: Alliance of Genome Resources disease annotations
Evidence codes: IEA electronic annotation

A primary immunodeficiency disease characterized by impaired interferon I and III production in response to influenza virus infection that has material basis in homozygous or compond heterozygous mutation in the IRF7 gene on chromosome 11p15.5.

Associated genes (1):
- Irf7 (interferon regulatory factor 7): implicated via orthology, IEA based on IRF7 (Hsa)

Identifier: DOID:0111969
Synonyms: IMD39; IRF7-RELATED CONDITION
Parent terms: is a autosomal dominant disease; is a primary immunodeficiency disease
